Organism: Mus musculus
Source: Gene Ontology annotations
Aspect: molecular function
Evidence codes: IEA electronic annotation; ISO sequence orthology; ISS sequence or structural similarity

Genes annotated directly (2):
- Aifm2 (apoptosis-inducing factor, mitochondrion-associated 2): enables, ISS (has input phylloquinone; has output phyllohydroquinone); ISS (has input menatetrenone; has output CHEBI:193091); IEA; ISO
- Dcxr (dicarbonyl L-xylulose reductase): enables, IEA; ISO

Genes annotated directly: enables, ISO (13):
- Akr1c19 (aldo-keto reductase family 1, member C19)
- Akr1c12 (aldo-keto reductase family 1, member C12)
- Akr1cl (aldo-keto reductase family 1, member C-like)
- Akr1c13 (aldo-keto reductase family 1, member C13)
- Akr1c20 (aldo-keto reductase family 1, member C20)
- Cbr1b (carbonyl reductase 1B)
- Akr1c18 (aldo-keto reductase family 1, member C18)
- Cbr1 (carbonyl reductase 1)
- Akr1c6 (aldo-keto reductase family 1, member C6)
- Akr1c14 (aldo-keto reductase family 1, member C14)
- Akr1c21 (aldo-keto reductase family 1, member C21)
- Aldh7a1 (aldehyde dehydrogenase family 7, member A1)
- Dhrs4 (dehydrogenase/reductase 4)

Further genes annotated to more specific terms (27):
- mt-Nd4l (NADH dehydrogenase 4L, mitochondrial)
- Nqo2 (N-ribosyldihydronicotinamide quinone reductase 2)
- Ndufs1 (NADH:ubiquinone oxidoreductase core subunit S1)
- Ndufs8 (NADH:ubiquinone oxidoreductase core subunit S8)
- Ndufs7 (NADH:ubiquinone oxidoreductase core subunit S7)
- mt-Nd2 (NADH dehydrogenase 2, mitochondrial)
- Ndufv2 (NADH:ubiquinone oxidoreductase core subunit V2)
- Ndufs4 (NADH:ubiquinone oxidoreductase core subunit S4)
- Nqo1 (NAD(P)H dehydrogenase, quinone 1)
- mt-Nd6 (NADH dehydrogenase 6, mitochondrial)
- Ndufa10 (NADH:ubiquinone oxidoreductase subunit A10)
- Ndufa2 (NADH:ubiquinone oxidoreductase subunit A2)
- Ndufs2 (NADH:ubiquinone oxidoreductase core subunit S2)
- Cbr4 (carbonyl reductase 4)
- Rtn4ip1 (reticulon 4 interacting protein 1)
- Cryz (crystallin, zeta)
- Adh4 (alcohol dehydrogenase 4 (class II), pi polypeptide)
- Ndufb7 (NADH:ubiquinone oxidoreductase subunit B7)
- mt-Nd3 (NADH dehydrogenase 3, mitochondrial)
- mt-Nd4 (NADH dehydrogenase 4, mitochondrial)
- Cbr3 (carbonyl reductase 3)
- Vat1l (vesicle amine transport protein 1 like)
- Vat1 (vesicle amine transport 1)
- Ndufv1 (NADH:ubiquinone oxidoreductase core subunit V1)
- mt-Nd1 (NADH dehydrogenase 1, mitochondrial)
- Ndufs3 (NADH:ubiquinone oxidoreductase core subunit S3)
- mt-Nd5 (NADH dehydrogenase 5, mitochondrial)

GO term: oxidoreductase activity, acting on NAD(P)H, quinone or similar compound as acceptor
Catalysis of an oxidation-reduction (redox) reaction in which NADH or NADPH acts as a hydrogen or electron donor and reduces a quinone or a similar acceptor molecule.
Identifier: GO:0016655
Parent terms: is a oxidoreductase activity, acting on NAD(P)H
Child terms with annotated genes: NAD(P)H dehydrogenase (quinone) activity (10); quinone reductase (NADPH) activity (4); NADH dehydrogenase (ubiquinone) activity (18)
